GO term: CTP biosynthetic process
Species: Arabidopsis thaliana
Database: Gene Ontology annotations
Description: The chemical reactions and pathways resulting in the formation of CTP, cytidine 5'-triphosphate.
Identifier: GO:0006241
Synonyms: CTP anabolism; CTP biosynthesis; CTP formation; CTP synthesis
Parent terms: is a nucleoside triphosphate biosynthetic process; is a pyrimidine ribonucleoside triphosphate biosynthetic process; is a pyrimidine ribonucleotide biosynthetic process; is a CTP metabolic process
Child terms with annotated genes: 'de novo' CTP biosynthetic process (6); CTP salvage (5)
Aspect: biological process
Evidence codes: IBA biological aspect of ancestor; IEA electronic annotation

Genes annotated directly: involved in, IEA (7):
- AT1G17410 (Nucleoside diphosphate kinase family protein)
- AT4G20320 (CTP synthase family protein)
- AT4G23895 (Pleckstrin homology (PH) domain-containing protein)
- AT4G23900 (Nucleoside diphosphate kinase family protein)
- NDPK1 (nucleoside diphosphate kinase)
- NDPK2 (nucleoside diphosphate kinase 2)
- NDPK3 (nucleoside diphosphate kinase 3)

Genes annotated directly: involved in, IEA; IBA (4):
- AT2G34890 (CTP synthase family protein)
- emb2742 (CTP synthase family protein)
- AT4G02120 (CTP synthase family protein)
- AT1G30820 (CTP synthase family protein)

Further genes annotated to more specific terms (6):
UK/UPRT1, AT3G18680, UKL5, UKL4, UKL2, UKL3
